GO term: coenzyme A binding
Species: Sus scrofa
Database: Gene Ontology annotations
Description: Binding to coenzyme A, 3'-phosphoadenosine-(5')diphospho(4')pantatheine, an acyl carrier in many acylation and acyl-transfer reactions in which the intermediate is a thiol ester.
Identifier: GO:0120225
Synonyms: CoA binding
Parent terms: is a anion binding; is a nucleoside phosphate binding; is a heterocyclic compound binding; is a sulfur compound binding
Aspect: molecular function
Evidence codes: IEA electronic annotation

Genes annotated directly (3):
- HMGCR (3-hydroxy-3-methylglutaryl-CoA reductase): enables, IEA
- NME1 (NME/NM23 nucleoside diphosphate kinase 1): enables, IEA
- TMEM120A (transmembrane protein 120A): enables, IEA
